Organism: Sus scrofa
Source: Gene Ontology annotations
Aspect: biological process
Evidence codes: IEA electronic annotation

Genes annotated directly (1):
- ALOX5 (arachidonate 5-lipoxygenase): involved in, IEA

GO term: leukotriene A4 biosynthetic process
The chemical reactions and pathways resulting in the formation of leukotriene A4.
Identifier: GO:1901753
Synonyms: eoxin A4 biosynthesis; leukotriene A4 anabolism; leukotriene A4 biosynthesis; leukotriene A4 formation; leukotriene A4 synthesis; LTA4 biosynthesis
Parent terms: is a leukotriene biosynthetic process; is a long-chain fatty acid biosynthetic process; is a ether biosynthetic process; is a fatty acid derivative biosynthetic process; is a leukotriene A4 metabolic process
